Compound: GW567140X
Species: Homo sapiens
Database: Probes & Drugs

Targets (21):
- ABL1 (ABL proto-oncogene 1, non-receptor tyrosine kinase): inhibitor; biochemical pActivity 6.83
- CAMK4 (calcium/calmodulin dependent protein kinase IV): inhibitor; biochemical pActivity 5.7
- CDC42 (cell division cycle 42): inhibitor; biochemical pActivity 5.89
- EGFR (epidermal growth factor receptor): inhibitor; biochemical pActivity 5.93
- EPHA1 (EPH receptor A1): inhibitor; biochemical pActivity 6.12
- FLT3 (fms related receptor tyrosine kinase 3): inhibitor; biochemical pActivity 6.43
- FRK (fyn related Src family tyrosine kinase): inhibitor; biochemical pActivity 5.9
- FYN (FYN proto-oncogene, Src family tyrosine kinase): inhibitor; biochemical pActivity 6.17
- GAK (cyclin G associated kinase): inhibitor; biochemical pActivity 5.88
- HCK (HCK proto-oncogene, Src family tyrosine kinase): inhibitor; biochemical pActivity 7.16
- LCK (LCK proto-oncogene, Src family tyrosine kinase): inhibitor; biochemical pActivity 6.25
- LYN (LYN proto-oncogene, Src family tyrosine kinase): inhibitor; biochemical pActivity 5.88
- MAP2K2 (mitogen-activated protein kinase kinase 2): inhibitor; biochemical pActivity 5.68
- MAP2K5 (mitogen-activated protein kinase kinase 5): inhibitor; biochemical pActivity 7.23
- PKM (pyruvate kinase M1/2): inhibitor; biochemical pActivity 5.82
- PTK6 (protein tyrosine kinase 6): inhibitor; biochemical pActivity 6.55
- RIPK2 (receptor interacting serine/threonine kinase 2): inhibitor; biochemical pActivity 7.12
- RIPK3 (receptor interacting serine/threonine kinase 3): inhibitor; biochemical pActivity 6.27
- SRC (SRC proto-oncogene, non-receptor tyrosine kinase): inhibitor; biochemical pActivity 6.24
- TNK2 (tyrosine kinase non receptor 2): inhibitor; biochemical pActivity 6.14
- YES1 (YES proto-oncogene 1, Src family tyrosine kinase): inhibitor; biochemical pActivity 6.48
